Organism: Mus musculus
Source: Enrichr library Mouse Gene Atlas
Set type: genes expressed above or below average in a tissue or tissue sample
Resource: http://biogps.org/downloads/

Genes (410):
1300002E11Rik, 1700097N02Rik, 1810059H22Rik, 2310068C19Rik, 2510042H12Rik, 2610307P16Rik, 2700099C18Rik, 2810021J22Rik, 2810403G07Rik, 2810404F17Rik, 2810457G06Rik, 3110021N24RIK, 3110045A19Rik, 3110062G12Rik, 4631402F24Rik, 4732460I02Rik, 4833420G17Rik, 4930401B11Rik, 4930487N04Rik, 4930532J02Rik, 4930563E22Rik, 5730453C05Rik, 5830406C21Rik, 5830443J22Rik, 5830444B04Rik,
5830462O15Rik, 5830490A12Rik, 5930430O07Rik, 7030407O06Rik, 8430437O03Rik, 9030613N10Rik, 9130004C02Rik, 9430019H13Rik, 9430081I23Rik, A130006I12Rik, A130040G06RIK, A630014C17Rik, A630038E17Rik, A730046G19Rik, A730082K24Rik, A930002I21Rik, A930003A15Rik, AA388235, AA408296, Abcc5, Abhd13, Ccr9, Adam12, Agfg2, AI504432,
AI646383, AI853502, Anapc16, Anks1b, Ano6, Aqp11, Arhgap11a, Arpp21, Asb16, Atad2, Atl2, Atp10a, Atp6v1e1, AU015148, AU019754, Auh, AW061096, AW492981, AW557046, AY074887, Bach1, Bard1, BB031773, BB165335, BC002230,
BC028454, BC028471, Bcl11b, Bdp1, Bphl, Bub3, C1galt1, C230085N15Rik, C530045E16Rik, C79741, C86090, Camk4, Casp2, Casp6, Cbl, Cbx1, Cbx3, Ccdc30, Ccdc61, Ccnd3, Ccng2, Cd164, Cd1d2, Cd247, Cd28,
Cd4, Cd8a, Cd8b1, Cdc23, Cdca2, Cdca7, Cdk17, Cdkn2aip, Cenpk, Cep164, Cep97, Chd1, Chek1, Chfr, Chordc1, Chrna9, Cisd2, Ckap5, Clasp1, Clk3, Cnot2, Cnot3, Cnot8, Colq, Cplane1,
Ctdspl2, Cux1, Cyfip2, Cyp11a1, D030028M11Rik, D13Ertd37e, D1Ertd646e, D530037H12Rik, D7Ertd183e, D7Ertd481e, Dcaf5, Dcdc2b, Dck, Dclre1c, Desi1, Dgke, Dgkeos, Dlg5, Dnai4, Dnajc6, Dntt, Dock9, Dpf2, Dut, E030042N06Rik,
E430014B02Rik, E430022K19Rik, Edem1, Endou, Entr1, Ep400, Epc1, Epg5, Eri3, Esco2, Ess2, Ets2, Exoc5, Exog, Fam133b, Fam13c, Fbxl12, Fbxl3, Ftsj1, Gbp8, Gfi1, Gin1, Glcci1, Gm15498, Gm15506,
Gm16489, GM3501, Gm5914, Gnpda2, Gpkow, Gtf2h4, H2bc21, Hacl2, Haus3, Hcfc2, Hdac7, Helz, Hibadh, Hjurp, Hmgb1, Hnrnpll, Hs2st1, Hsdl1, Hspa14, Hspbap1, Iftap, Igbp1, Ing3, Itpr2, Jakmip1,
Kat2b, Kctd18, Kctd2, Kdm5b, Kdm8, Khdrbs1, Kif13b, Kif18a, Kif20b, Kif2c, Kremen1, Krtap6-3, L3mbtl3, Lat, Lck, Ldlrad4, Letmd1, Lias, Lig4, LOC100036525, LOC100503150, LOC100503297, LOC641050, LOC665506, Lrrc1,
Lrrn1, Lysmd1, Map2k5, Marcks, Mbtd1, Med20, Med24, Mef2a, Mm2pr, Mr1, Mrpl50, Mrps11, Mrps31, Msh3, Mtcp1, Mxd3, Myb, Myo19, N4bp2, N4bp2l2, Nabp1, Napg, Nat8f1, Ncapd2, Ncapd3,
Nebl, Nrf1, Nfyb, Nhej1, Nono, Npepps, Nrip1, Nsl1, Nucks1, Nyap1, Olig3, Osbpl11, Osgep, Ostm1, Pan3, Patj, Pds5a, Pds5b, Pgpep1l, Phf14, Phf2, Pif1, Pla2g6, Plxdc1, Pnn,
Pogz, Polg, Pot1a, Pot1b, Ppp3cb, Proser1, Prps2, Prrc2c, Ptcra, Pts, Qtman, Rab3il1, Rab5b, Rag1, Rag2, Ramp1, Rapgef3, Rbl1, Rbm12, Rbm14, Rbm4, Rbmx, Rc3h2, Rcbtb2, Rcsd1,
Rhoh, Rictor, Riok1, Rmnd5a, Rnf146, Rnf34, Rngtt, Rorc, Rps6kb1, Rptoros, Rrm1, Rtf2, Rttn, Safb, Sarm1, Satb1, Sdha, Sla, Serpini1, Setd4, Sfpq, Sh2d1a, Sit1, Ska2, Skap1,
Skp2, Sla2, Slc15a2, Slc16a5, Slc25a53, Slc35d1, Slc6a19os, Lat2, Slc8a1, Slc9a9, Slfn1, Smarcd2, Smn1, Smo, Sod1, Spata13, Spo11, Srcap, Ssbp2, Stk38, Strip1, Stx6, Supt4a, Sytl3, Tab1,
Taf7, Taok2, Tapt1, Tardbp, Tbxa2r, Tcf12, Tcf7, Tcra, Tcrb-J, Tespa1, Tex9, Themis, Tia1, Tiprl, Tmed8, Tmem181a, Tmem243, Tmpo, Topbp1, Tpx2, Traf3ip2os1, Traf6, Trat1, Trav17, Trbv1,
Trbv13-2, Trim24, Trp53inp1, Ttk, Tube1, Ubl5, Unc5cl, Uspl1, Vangl2, Vmn1r13, Vps13d, Washc4, Wdr12, Wdr33, Wdr83, Wnt8b, Wrap53, Xrcc6, Xtbd1, Zbtb6, Zcchc8, Zeb1, Zfp101, Zfp148, Zfp280d,
Zfp319, Zfp408, Zfp410, Zfp422, Zfp595, Zfp68, Zfp787, Zfp934, Zfp955a, Zw10

Gene list: thymocyte DP CD4+CD8+
